Organism: Saccharomyces cerevisiae S288C
Source: Saccharomyces Genome Database phenotype annotations (part 2 of 2)

Genes whose perturbation gives this phenotype, continued:
- TRP5: null, homozygous diploid, competitive growth, 2-fold or greater sensitivity to NDEA treatment based on a fitness defect (FD) score significance th PMID:34127714
- HOM6: null, homozygous diploid, competitive growth, 2-fold or greater sensitivity to NDEA treatment based on a fitness defect (FD) score significance th PMID:34127714
- NAP1: null, homozygous diploid, competitive growth, 2-fold or greater sensitivity to NDEA treatment based on a fitness defect (FD) score significance th PMID:34127714
- BFR1: null, homozygous diploid, competitive growth, 2-fold or greater sensitivity to NDEA treatment based on a fitness defect (FD) score significance th PMID:34127714
- PEP1: null, homozygous diploid, competitive growth, 2-fold or greater sensitivity to NDEA treatment based on a fitness defect (FD) score significance th PMID:34127714
- SNF8: null, homozygous diploid, competitive growth, 2-fold or greater sensitivity to NDEA treatment based on a fitness defect (FD) score significance th PMID:34127714
- FAT1: null, homozygous diploid, competitive growth, 2-fold or greater sensitivity to NDEA treatment based on a fitness defect (FD) score significance th PMID:34127714
- RPL35A: null, homozygous diploid, competitive growth, 2-fold or greater sensitivity to NDEA treatment based on a fitness defect (FD) score significance th PMID:34127714
- DID4: null, homozygous diploid, competitive growth, 2-fold or greater sensitivity to NDEA treatment based on a fitness defect (FD) score significance th PMID:34127714
- STP4: null, homozygous diploid, competitive growth, 2-fold or greater sensitivity to NDEA treatment based on a fitness defect (FD) score significance th PMID:34127714
- PRE9 (proteasome core particle subunit alpha 3): null, homozygous diploid, competitive growth, 2-fold or greater sensitivity to NDEA treatment based on a fitness defect (FD) score significance th PMID:34127714
- UBA4: null, homozygous diploid, competitive growth, 2-fold or greater sensitivity to NDEA treatment based on a fitness defect (FD) score significance th PMID:34127714
- CAP1 (Cap1p): null, homozygous diploid, competitive growth, 2-fold or greater sensitivity to NDEA treatment based on a fitness defect (FD) score significance th PMID:34127714
- RAS2: null, homozygous diploid, competitive growth, 2-fold or greater sensitivity to NDEA treatment based on a fitness defect (FD) score significance th PMID:34127714
- MNN11 (alpha-1,6-mannosyltransferase): null, homozygous diploid, competitive growth, 2-fold or greater sensitivity to NDEA treatment based on a fitness defect (FD) score significance th PMID:34127714
- ARL1: null, homozygous diploid, competitive growth, 2-fold or greater sensitivity to NDEA treatment based on a fitness defect (FD) score significance th PMID:34127714
- PER1: null, homozygous diploid, competitive growth, 2-fold or greater sensitivity to NDEA treatment based on a fitness defect (FD) score significance th PMID:34127714
- MRPL49: null, homozygous diploid, competitive growth, 2-fold or greater sensitivity to NDEA treatment based on a fitness defect (FD) score significance th PMID:34127714
- ISA2: null, homozygous diploid, competitive growth, 2-fold or greater sensitivity to NDEA treatment based on a fitness defect (FD) score significance th PMID:34127714
- YAF9 (YEATS domain-containing protein YAF9): null, homozygous diploid, competitive growth, 2-fold or greater sensitivity to NDEA treatment based on a fitness defect (FD) score significance th PMID:34127714
- AAT2 (aspartate transaminase AAT2): null, homozygous diploid, competitive growth, 2-fold or greater sensitivity to NDEA treatment based on a fitness defect (FD) score significance th PMID:34127714
- MAK3: null, homozygous diploid, competitive growth, 2-fold or greater sensitivity to NDEA treatment based on a fitness defect (FD) score significance th PMID:34127714
- SPF1: null, homozygous diploid, competitive growth, 2-fold or greater sensitivity to NDEA treatment based on a fitness defect (FD) score significance th PMID:34127714
- CPA2: null, homozygous diploid, competitive growth, 2-fold or greater sensitivity to NDEA treatment based on a fitness defect (FD) score significance th PMID:34127714
- BTS1: null, homozygous diploid, competitive growth, 2-fold or greater sensitivity to NDEA treatment based on a fitness defect (FD) score significance th PMID:34127714
- TUP1: null, homozygous diploid, competitive growth, 2-fold or greater sensitivity to NDEA treatment based on a fitness defect (FD) score significance th PMID:34127714
- VAM10: null, homozygous diploid, competitive growth, 2-fold or greater sensitivity to NDEA treatment based on a fitness defect (FD) score significance th PMID:34127714
- SUR1: null, homozygous diploid, competitive growth, 2-fold or greater sensitivity to NDEA treatment based on a fitness defect (FD) score significance th PMID:34127714
- IRC13: null, homozygous diploid, competitive growth, 2-fold or greater sensitivity to NDEA treatment based on a fitness defect (FD) score significance th PMID:34127714
- IMG1: null, homozygous diploid, competitive growth, 2-fold or greater sensitivity to NDEA treatment based on a fitness defect (FD) score significance th PMID:34127714
- MTC7: null, homozygous diploid, competitive growth, 2-fold or greater sensitivity to NDEA treatment based on a fitness defect (FD) score significance th PMID:34127714
- YPL102C: null, homozygous diploid, competitive growth, 2-fold or greater sensitivity to NDEA treatment based on a fitness defect (FD) score significance th PMID:34127714
- KAP122: null, homozygous diploid, competitive growth, 2-fold or greater sensitivity to NDEA treatment based on a fitness defect (FD) score significance th PMID:34127714
- COG6: null, homozygous diploid, competitive growth, 2-fold or greater sensitivity to NDEA treatment based on a fitness defect (FD) score significance th PMID:34127714
- RPL34B (60S ribosomal protein eL34 RPL34B): null, homozygous diploid, competitive growth, 2-fold or greater sensitivity to NDEA treatment based on a fitness defect (FD) score significance th PMID:34127714
- GLO3: null, homozygous diploid, competitive growth, 2-fold or greater sensitivity to NDEA treatment based on a fitness defect (FD) score significance th PMID:34127714
- SSO2: null, homozygous diploid, competitive growth, 2-fold or greater sensitivity to NDEA treatment based on a fitness defect (FD) score significance th PMID:34127714
- SMY1: null, homozygous diploid, competitive growth, 2-fold or greater sensitivity to NDEA treatment based on a fitness defect (FD) score significance th PMID:34127714
- ERV14: null, homozygous diploid, competitive growth, 2-fold or greater sensitivity to NDEA treatment based on a fitness defect (FD) score significance th PMID:34127714
- PAC10: null, homozygous diploid, competitive growth, 2-fold or greater sensitivity to NDEA treatment based on a fitness defect (FD) score significance th PMID:34127714
- PET117: null, homozygous diploid, competitive growth, 2-fold or greater sensitivity to NDEA treatment based on a fitness defect (FD) score significance th PMID:34127714
- YER068C-A: null, homozygous diploid, competitive growth, 2-fold or greater sensitivity to NDEA treatment based on a fitness defect (FD) score significance th PMID:34127714
- VPS27: null, homozygous diploid, competitive growth, 2-fold or greater sensitivity to NDEA treatment based on a fitness defect (FD) score significance th PMID:34127714
- ELP4: null, homozygous diploid, competitive growth, 2-fold or greater sensitivity to NDEA treatment based on a fitness defect (FD) score significance th PMID:34127714
- SWI4: null, homozygous diploid, competitive growth, 2-fold or greater sensitivity to NDEA treatment based on a fitness defect (FD) score significance th PMID:34127714
- BUD31: null, homozygous diploid, competitive growth, 2-fold or greater sensitivity to NDEA treatment based on a fitness defect (FD) score significance th PMID:34127714
- STP22: null, homozygous diploid, competitive growth, 2-fold or greater sensitivity to NDEA treatment based on a fitness defect (FD) score significance th PMID:34127714
- AFG3: null, homozygous diploid, competitive growth, 2-fold or greater sensitivity to NDEA treatment based on a fitness defect (FD) score significance th PMID:34127714
- MRP7: null, homozygous diploid, competitive growth, 2-fold or greater sensitivity to NDEA treatment based on a fitness defect (FD) score significance th PMID:34127714
- VPS9: null, homozygous diploid, competitive growth, 2-fold or greater sensitivity to NDEA treatment based on a fitness defect (FD) score significance th PMID:34127714
- ARP1: null, homozygous diploid, competitive growth, 2-fold or greater sensitivity to NDEA treatment based on a fitness defect (FD) score significance th PMID:34127714
- DOA4: null, homozygous diploid, competitive growth, 2-fold or greater sensitivity to NDEA treatment based on a fitness defect (FD) score significance th PMID:34127714
- MDM10: null, homozygous diploid, competitive growth, 2-fold or greater sensitivity to NDEA treatment based on a fitness defect (FD) score significance th PMID:34127714
- TRP3 (bifunctional anthranilate synthase/indole-3-glycerol-phosphate synthase): null, homozygous diploid, competitive growth, 2-fold or greater sensitivity to NDEA treatment based on a fitness defect (FD) score significance th PMID:34127714
- HMO1: null, homozygous diploid, competitive growth, 2-fold or greater sensitivity to NDEA treatment based on a fitness defect (FD) score significance th PMID:34127714
- RPL35B: null, homozygous diploid, competitive growth, 2-fold or greater sensitivity to NDEA treatment based on a fitness defect (FD) score significance th PMID:34127714
- YPT6: null, homozygous diploid, competitive growth, 2-fold or greater sensitivity to NDEA treatment based on a fitness defect (FD) score significance th PMID:34127714
- FAB1: null, homozygous diploid, competitive growth, 2-fold or greater sensitivity to NDEA treatment based on a fitness defect (FD) score significance th PMID:34127714
- ALG6 (dolichyl-P-Glc:Man(9)GlcNAc(2)-PP-dolichol alpha-1,3-glucosyltransferase): null, homozygous diploid, competitive growth, 2-fold or greater sensitivity to NDEA treatment based on a fitness defect (FD) score significance th PMID:34127714
- PEP12: null, homozygous diploid, competitive growth, 2-fold or greater sensitivity to NDEA treatment based on a fitness defect (FD) score significance th PMID:34127714
- MDJ1: null, homozygous diploid, competitive growth, 2-fold or greater sensitivity to NDEA treatment based on a fitness defect (FD) score significance th PMID:34127714
- VPS5: null, homozygous diploid, competitive growth, 2-fold or greater sensitivity to NDEA treatment based on a fitness defect (FD) score significance th PMID:34127714
- IRS4 (Irs4p): null, homozygous diploid, competitive growth, 2-fold or greater sensitivity to NDEA treatment based on a fitness defect (FD) score significance th PMID:34127714
- SSD1: null, homozygous diploid, competitive growth, 2-fold or greater sensitivity to NDEA treatment based on a fitness defect (FD) score significance th PMID:34127714
- RTT109: null, homozygous diploid, competitive growth, 2-fold or greater sensitivity to NDEA treatment based on a fitness defect (FD) score significance th PMID:34127714
- RAD18: null, homozygous diploid, competitive growth, 2-fold or greater sensitivity to NDEA treatment based on a fitness defect (FD) score significance th PMID:34127714
- CSG2: null, homozygous diploid, competitive growth, 2-fold or greater sensitivity to NDEA treatment based on a fitness defect (FD) score significance th PMID:34127714
- LAS21: null, homozygous diploid, competitive growth, 2-fold or greater sensitivity to NDEA treatment based on a fitness defect (FD) score significance th PMID:34127714
- MFT1: null, homozygous diploid, competitive growth, 2-fold or greater sensitivity to NDEA treatment based on a fitness defect (FD) score significance th PMID:34127714
- YLR402W: null, homozygous diploid, competitive growth, 2-fold or greater sensitivity to NDEA treatment based on a fitness defect (FD) score significance th PMID:34127714
- SFP1: null, homozygous diploid, competitive growth, 2-fold or greater sensitivity to NDEA treatment based on a fitness defect (FD) score significance th PMID:34127714
- PFK2: null, homozygous diploid, competitive growth, 2-fold or greater sensitivity to NDEA treatment based on a fitness defect (FD) score significance th PMID:34127714
- SWM1: null, homozygous diploid, competitive growth, 2-fold or greater sensitivity to NDEA treatment based on a fitness defect (FD) score significance th PMID:34127714
- COG7: null, homozygous diploid, competitive growth, 2-fold or greater sensitivity to NDEA treatment based on a fitness defect (FD) score significance th PMID:34127714
- VPS16: null, homozygous diploid, competitive growth, 2-fold or greater sensitivity to NDEA treatment based on a fitness defect (FD) score significance th PMID:34127714
- RTS1: null, homozygous diploid, competitive growth, 2-fold or greater sensitivity to NDEA treatment based on a fitness defect (FD) score significance th PMID:34127714
- ELP6: null, homozygous diploid, competitive growth, 2-fold or greater sensitivity to NDEA treatment based on a fitness defect (FD) score significance th PMID:34127714
- YAL056C-A: null, homozygous diploid, competitive growth, 2-fold or greater sensitivity to NDEA treatment based on a fitness defect (FD) score significance th PMID:34127714
- YML094C-A: null, homozygous diploid, competitive growth, 2-fold or greater sensitivity to NDEA treatment based on a fitness defect (FD) score significance th PMID:34127714
- MRPL32: null, homozygous diploid, competitive growth, 2-fold or greater sensitivity to NDEA treatment based on a fitness defect (FD) score significance th PMID:34127714
- OPI8: null, homozygous diploid, competitive growth, 2-fold or greater sensitivity to NDEA treatment based on a fitness defect (FD) score significance th PMID:34127714
- CNE1: null, homozygous diploid, competitive growth, 2-fold or greater sensitivity to NDEA treatment based on a fitness defect (FD) score significance th PMID:34127714
- SLM5: null, homozygous diploid, competitive growth, 2-fold or greater sensitivity to NDEA treatment based on a fitness defect (FD) score significance th PMID:34127714
- URM1: null, homozygous diploid, competitive growth, 2-fold or greater sensitivity to NDEA treatment based on a fitness defect (FD) score significance th PMID:34127714
- KRE1: null, homozygous diploid, competitive growth, 2-fold or greater sensitivity to NDEA treatment based on a fitness defect (FD) score significance th PMID:34127714
- VPS75: null, homozygous diploid, competitive growth, 2-fold or greater sensitivity to NDEA treatment based on a fitness defect (FD) score significance th PMID:34127714
- CGI121: null, homozygous diploid, competitive growth, 2-fold or greater sensitivity to NDEA treatment based on a fitness defect (FD) score significance th PMID:34127714
- SKI8: null, homozygous diploid, competitive growth, 2-fold or greater sensitivity to NDEA treatment based on a fitness defect (FD) score significance th PMID:34127714
- IKI3: null, homozygous diploid, competitive growth, 2-fold or greater sensitivity to NDEA treatment based on a fitness defect (FD) score significance th PMID:34127714
- ALG3: null, homozygous diploid, competitive growth, 2-fold or greater sensitivity to NDEA treatment based on a fitness defect (FD) score significance th PMID:34127714
- MAK10: null, homozygous diploid, competitive growth, 2-fold or greater sensitivity to NDEA treatment based on a fitness defect (FD) score significance th PMID:34127714
- YDR149C: null, homozygous diploid, competitive growth, 2-fold or greater sensitivity to NDEA treatment based on a fitness defect (FD) score significance th PMID:34127714
- RPL16B: null, homozygous diploid, competitive growth, 2-fold or greater sensitivity to NDEA treatment based on a fitness defect (FD) score significance th PMID:34127714
- BRO1: null, homozygous diploid, competitive growth, 2-fold or greater sensitivity to NDEA treatment based on a fitness defect (FD) score significance th PMID:34127714
- TLG2: null, homozygous diploid, competitive growth, 2-fold or greater sensitivity to NDEA treatment based on a fitness defect (FD) score significance th PMID:34127714
- YDL172C: null, homozygous diploid, competitive growth, 2-fold or greater sensitivity to NDEA treatment based on a fitness defect (FD) score significance th PMID:34127714
- YKE2: null, homozygous diploid, competitive growth, 2-fold or greater sensitivity to NDEA treatment based on a fitness defect (FD) score significance th PMID:34127714
- CPA1: null, homozygous diploid, competitive growth, 2-fold or greater sensitivity to NDEA treatment based on a fitness defect (FD) score significance th PMID:34127714
- RAD5: null, homozygous diploid, competitive growth, 2-fold or greater sensitivity to NDEA treatment based on a fitness defect (FD) score significance th PMID:34127714
- NKP2: null, homozygous diploid, competitive growth, 2-fold or greater sensitivity to NDEA treatment based on a fitness defect (FD) score significance th PMID:34127714
- CTK1: null, homozygous diploid, competitive growth, 2-fold or greater sensitivity to NDEA treatment based on a fitness defect (FD) score significance th PMID:34127714
- YDR433W: null, homozygous diploid, competitive growth, 2-fold or greater sensitivity to NDEA treatment based on a fitness defect (FD) score significance th PMID:34127714
- BUD27: null, homozygous diploid, competitive growth, 2-fold or greater sensitivity to NDEA treatment based on a fitness defect (FD) score significance th PMID:34127714
- VID22: null, homozygous diploid, competitive growth, 2-fold or greater sensitivity to NDEA treatment based on a fitness defect (FD) score significance th PMID:34127714
- UBP3: null, homozygous diploid, competitive growth, 2-fold or greater sensitivity to NDEA treatment based on a fitness defect (FD) score significance th PMID:34127714
- COX11: null, classical genetics PMID:14963816
- VPS45: null, homozygous diploid, competitive growth, 2-fold or greater sensitivity to NDEA treatment based on a fitness defect (FD) score significance th PMID:34127714
- SED4: null, homozygous diploid, competitive growth, 2-fold or greater sensitivity to NDEA treatment based on a fitness defect (FD) score significance th PMID:34127714
- MSW1: null, homozygous diploid, competitive growth, 2-fold or greater sensitivity to NDEA treatment based on a fitness defect (FD) score significance th PMID:34127714
- SNF4: null, homozygous diploid, competitive growth, 2-fold or greater sensitivity to NDEA treatment based on a fitness defect (FD) score significance th PMID:34127714
- MRM1: null, homozygous diploid, competitive growth, 2-fold or greater sensitivity to NDEA treatment based on a fitness defect (FD) score significance th PMID:34127714
- THP2: null, homozygous diploid, competitive growth, 2-fold or greater sensitivity to NDEA treatment based on a fitness defect (FD) score significance th PMID:34127714
- TRP1: null, homozygous diploid, competitive growth, 2-fold or greater sensitivity to NDEA treatment based on a fitness defect (FD) score significance th PMID:34127714
- VPS41: null, homozygous diploid, competitive growth, 2-fold or greater sensitivity to NDEA treatment based on a fitness defect (FD) score significance th PMID:34127714
- MDM12: null, homozygous diploid, competitive growth, 2-fold or greater sensitivity to NDEA treatment based on a fitness defect (FD) score significance th PMID:34127714
- RCE1: null, homozygous diploid, competitive growth, 2-fold or greater sensitivity to NDEA treatment based on a fitness defect (FD) score significance th PMID:34127714
- YDR455C: null, homozygous diploid, competitive growth, 2-fold or greater sensitivity to NDEA treatment based on a fitness defect (FD) score significance th PMID:34127714
- IBA57: null, homozygous diploid, competitive growth, 2-fold or greater sensitivity to NDEA treatment based on a fitness defect (FD) score significance th PMID:34127714
- YKR047W: null, homozygous diploid, competitive growth, 2-fold or greater sensitivity to NDEA treatment based on a fitness defect (FD) score significance th PMID:34127714
- SNF7: null, homozygous diploid, competitive growth, 2-fold or greater sensitivity to NDEA treatment based on a fitness defect (FD) score significance th PMID:34127714
- HUR1: null, homozygous diploid, competitive growth, 2-fold or greater sensitivity to NDEA treatment based on a fitness defect (FD) score significance th PMID:34127714
- BST1: null, homozygous diploid, competitive growth, 2-fold or greater sensitivity to NDEA treatment based on a fitness defect (FD) score significance th PMID:34127714
- DCS1: null, homozygous diploid, competitive growth, 2-fold or greater sensitivity to NDEA treatment based on a fitness defect (FD) score significance th PMID:34127714
- LTE1: null, homozygous diploid, competitive growth, 2-fold or greater sensitivity to NDEA treatment based on a fitness defect (FD) score significance th PMID:34127714
- POC4: null, homozygous diploid, competitive growth, 2-fold or greater sensitivity to NDEA treatment based on a fitness defect (FD) score significance th PMID:34127714
- HOC1: null, homozygous diploid, competitive growth, 2-fold or greater sensitivity to NDEA treatment based on a fitness defect (FD) score significance th PMID:34127714
- GIM5: null, homozygous diploid, competitive growth, 2-fold or greater sensitivity to NDEA treatment based on a fitness defect (FD) score significance th PMID:34127714

Phenotype: resistance to chemicals: decreased (N-nitrosodiethylamine)
Parent terms: is a resistance to chemicals: decreased
